Organism: Mus musculus
Source: Enrichr library MGI Mammalian Phenotype Level 4 2024
Set type: genes associated with a phenotype
Resource: http://www.informatics.jax.org/

Genes (130):
- Slc5a5 (solute carrier family 5 (sodium iodide symporter), member 5)
- Slc6a19 (solute carrier family 6 (neurotransmitter transporter), member 19)
- Atp7a (ATPase, copper transporting, alpha polypeptide)
- Cluh (clustered mitochondria homolog)
- Lamtor5 (late endosomal/lysosomal adaptor, MAPK and MTOR activator 5)
- Plac8 (placenta-specific 8)
- Pkp3 (plakophilin 3)
- Vezt (vezatin, adherens junctions transmembrane protein)
- Erg (ETS transcription factor)
- Krtap17-1 (keratin associated protein 17-1)
- Ddx39a (DEAD box helicase 39a)
- Lrp4 (low density lipoprotein receptor-related protein 4)
- Ctnnb1 (catenin beta 1)
- Krt31 (keratin 31)
- Neurod2 (neurogenic differentiation 2)
- Ube2b (ubiquitin-conjugating enzyme E2B)
- Hr (Hr, lysine demethylase and nuclear receptor corepressor)
- Vstm4 (V-set and transmembrane domain containing 4)
- Nacc2 (nucleus accumbens associated 2, BEN and BTB (POZ) domain containing)
- Hoxb8 (homeobox B8)
- Tat (tyrosine aminotransferase)
- Slc46a3 (solute carrier family 46, member 3)
- Ctsl (cathepsin L)
- Otc (ornithine transcarbamylase)
- Snx15 (sorting nexin 15)
- Eda (ectodysplasin-A)
- Fam167a (family with sequence similarity 167, member A)
- Znhit1 (zinc finger, HIT domain containing 1)
- ZNF831
- Dsg4 (desmoglein 4)
- Krt71 (keratin 71)
- Usp19 (ubiquitin specific peptidase 19)
- Zdhhc21 (zinc finger, DHHC domain containing 21)
- Ash1l (ASH1 like histone lysine methyltransferase)
- Rab24 (RAB24, member RAS oncogene family)
- Tal1 (T cell acute lymphocytic leukemia 1)
- ZNF395
- Slc35d1 (solute carrier family 35 (UDP-glucuronic acid/UDP-N-acetylgalactosamine dual transporter), member D1)
- Ggt1 (gamma-glutamyltransferase 1)
- Ppara (peroxisome proliferator activated receptor alpha)
- Edar (ectodysplasin-A receptor)
- Prg2 (proteoglycan 2, bone marrow)
- Il2rb (interleukin 2 receptor, beta chain)
- Aprt (adenine phosphoribosyl transferase)
- Anapc13 (anaphase promoting complex subunit 13)
- Ap1ar (adaptor-related protein complex 1 associated regulatory protein)
- Dnah1 (dynein, axonemal, heavy chain 1)
- Hyal3 (hyaluronoglucosaminidase 3)
- Smarcb1 (SWI/SNF related BAF chromatin remodeling complex subunit B1)
- Pptc7 (PTC7 protein phosphatase homolog)
- Bckdk (branched chain ketoacid dehydrogenase kinase)
- Rasal2 (RAS protein activator like 2)
- Foxq1 (forkhead box Q1)
- Irag2 (inositol 1,4,5-triphosphate receptor associated 2)
- ACSM2A
- Tyr (tyrosinase)
- Ptpn6 (protein tyrosine phosphatase, non-receptor type 6)
- Cidea (cell death-inducing DNA fragmentation factor, alpha subunit-like effector A)
- Ddx55 (DEAD box helicase 55)
- Tubb4b (tubulin, beta 4B class IVB)
- Tmprss6 (transmembrane serine protease 6)
- Dop1b (DOP1 leucine zipper like protein B)
- Celsr1 (cadherin, EGF LAG seven-pass G-type receptor 1)
- Plxnb3 (plexin B3)
- Cabp1 (calcium binding protein 1)
- Aph1a (aph1 homolog A, gamma secretase subunit)
- Lrp6 (low density lipoprotein receptor-related protein 6)
- Sbno1 (strawberry notch 1)
- Tmem79 (transmembrane protein 79)
- Slc8b1 (solute carrier family 8 (sodium/lithium/calcium exchanger), member B1)
- Fgf12 (fibroblast growth factor 12)
- Pla2g4e (phospholipase A2, group IVE)
- Sharpin (SHANK-associated RH domain interacting protein)
- Lum (lumican)
- C8ORF44-SGK3
- Rap2b (RAP2B, member of RAS oncogene family)
- Dsg1a (desmoglein 1 alpha)
- Fgf7 (fibroblast growth factor 7)
- Ap4e1 (adaptor-related protein complex AP-4, epsilon 1)
- Slc44a1 (solute carrier family 44, member 1)
- Gpr150 (G protein-coupled receptor 150)
- Dsg2 (desmoglein 2)
- Pom121 (nuclear pore membrane protein 121)
- Neurl2 (neuralized E3 ubiquitin protein ligase 2)
- Tuft1 (tuftelin 1)
- Hoxc13 (homeobox C13)
- Asprv1 (aspartic peptidase, retroviral-like 1)
- Edaradd (EDAR associated via death domain)
- Apeh (acylpeptide hydrolase)
- Far2 (fatty acyl CoA reductase 2)
- Ighmbp2 (immunoglobulin mu DNA binding protein 2)
- Kcnn2 (potassium intermediate/small conductance calcium-activated channel, subfamily N, member 2)
- Gnas (GNAS complex locus)
- Slc46a1 (solute carrier family 46, member 1)
- Lep (leptin)
- Elovl3 (ELOVL fatty acid elongase 3)
- Dbn1 (drebrin 1)
- Tgfa (transforming growth factor alpha)
- Cep19 (centrosomal protein 19)
- Aqp2 (aquaporin 2)
- Gpr173 (G-protein coupled receptor 173)
- Krt76 (keratin 76)
- Fastkd2 (FAST kinase domains 2)
- Egfr (epidermal growth factor receptor)
- Sptssb (serine palmitoyltransferase, small subunit B)
- Fzd6 (frizzled class receptor 6)
- Sbk1 (SH3-binding kinase 1)
- P4ha3 (procollagen-proline, 2-oxoglutarate 4-dioxygenase (proline 4-hydroxylase), alpha polypeptide III)
- Stx19 (syntaxin 19)
- Clps (colipase, pancreatic)
- Cbs (cystathionine beta-synthase)
- Ash2l (ASH2 like histone lysine methyltransferase complex subunit)
- St6galnac3 (ST6 (alpha-N-acetyl-neuraminyl-2,3-beta-galactosyl-1,3)-N-acetylgalactosaminide alpha-2,6-sialyltransferase 3)
- Fa2h (fatty acid 2-hydroxylase)
- Trib1 (tribbles pseudokinase 1)
- Rhbdf2 (rhomboid 5 homolog 2)
- Nsun2 (NOL1/NOP2/Sun domain family member 2)
- Pgm1 (phosphoglucomutase 1)
- Foxe1 (forkhead box E1)
- Sack1h (scaffolding CK1 anchoring protein H)
- Prss8 (serine protease 8 (prostasin))
- Gsdma (gasdermin A)
- Lrig2 (leucine-rich repeats and immunoglobulin-like domains 2)
- a (nonagouti)
- Gsto1 (glutathione S-transferase omega 1)
- Rpl7l1 (ribosomal protein L7-like 1)
- Mdp1 (magnesium-dependent phosphatase 1)
- Foxj3 (forkhead box J3)
- Efemp1 (epidermal growth factor-containing fibulin-like extracellular matrix protein 1)
- Smoc2 (SPARC related modular calcium binding 2)

Gene set: Abnormal Coat Appearance MP:0001510
